# ARFGEF1

Organism: Homo sapiens
Source: Harmonizome dataset NURSA Protein-Protein Interactions
Set type: interacting protein
Association: protein-protein associations by co-occurrence of proteins in complexes recovered using IP-MS
Measurement: protein complex by immuno-precipitation followed by mass spectrometry

ADP-ribosylation factor guanine nucleotide-exchange factor 1 (brefeldin A-inhibited). ADP-ribosylation factors (ARFs) play an important role in intracellular vesicular trafficking. The protein encoded by this gene is involved in the activation of ARFs by accelerating replacement of bound GDP with GTP. It contains a Sec7 domain, which may be responsible for guanine-nucleotide exchange activity and also brefeldin A inhibition. [provided by RefSeq, Aug 2011] (NCBI Entrez Gene Database, 10565)

Genes (2):
ARFGEF2 AKAP8

Link: http://www.ncbi.nlm.nih.gov/gene/10565
